Gene set: MP_ABNORMAL_ENTERIC_GANGLIA_MORPHOLOGY
Species: Mus musculus
Database: MSigDB 2026.2.Mm, Mammalian Phenotype Ontology
Description: any structural anomaly or deformity of the groups of nerve cell bodies associated with the enteric neurons
Exact source: MP:0001045

Members (12):
- Kif26a (kinesin family member 26A)
- Nup35 (nucleoporin 35)
- Edn3 (endothelin 3)
- Erbb3 (erb-b2 receptor tyrosine kinase 3)
- Sox10 (SRY (sex determining region Y)-box 10)
- Tlx2 (T cell leukemia, homeobox 2)
- Ret (ret proto-oncogene)
- Spry2 (sprouty RTK signaling antagonist 2)
- Gdnf (glial cell line derived neurotrophic factor)
- Gfra1 (glial cell line derived neurotrophic factor family receptor alpha 1)
- Phox2b (paired-like homeobox 2b)
- Psap (prosaposin)
